Disease: intellectual disability-microcephaly-strabismus-behavioral abnormalities syndrome
Species: Homo sapiens
Database: GenCC gene-disease validity submissions
Identifier: MONDO:0014606

Genes (1):
- POGZ (pogo transposable element derived with ZNF domain): definitive (autosomal dominant, ClinGen) PMID:26739615 PMID:26942287; definitive (autosomal dominant, Illumina) PMID:20562864 PMID:25533962; strong (autosomal dominant, Labcorp Genetics (formerly Invitae)) PMID:26739615 PMID:26942287; supportive (autosomal dominant, Orphanet) PMID:26739615; 2 more
